Organism: Homo sapiens
Source: miEAA, miRTarBase mature

microRNAs (3):
hsa-miR-92a-3p, hsa-miR-615-3p, hsa-let-7a-5p

microRNA set: LRRC37A2
